# TGIF1 (TGFB induced factor homeobox 1)

Organism: Homo sapiens
Source: ChEA3 tissue library, innate immunity
Content: genes co-expressed with the factor in samples of this tissue

Co-expressed genes (300):
RABGEF1, IER3, PLK3, NFKBIA, MAP2K3, ETS2, PLAUR, MAFK, SNX9, PIM3, SMIM3, LRRFIP2, IER5, RP11-465B22.3, CC2D1B, MMP19, CXCL2, TICAM1, EREG, ELL2, PHLDA2, JUNB, RP11-456P18.2, TJAP1, FKRP,
IRAK2, KMO, KLHL21, COQ10B, PRKAG2, BTG1, INSIG1, WI2-1896O14.1, ARL8B, LCP2, ZFYVE28, SAV1, SOCS3, ZC3H12A, MB21D2, SERPINB2, PPP4R1L, TNIP2, GMEB2, AMPD3, NFKB2, PNP, PNRC1, BTBD19, NFE2L2,
CHST7, PPP3CC, NINJ1, EMD, ICAM1, RIPK2, PLEKHM2, COXFA4L3, ELL, GADD45B, ATF3, WTAP, STX11, SAT1, TNFAIP8, DYRK3, CEBPB, FOSL1, STX4, TP53BP2, FAM107B, ADORA2A, TIPARP, CDKN1A, UBE2D1,
GPAT4, RELA, MAMLD1, CCL3, RHEB, DNAJB5, PHF1, EIF1B, FOSL2, NFKBIB, TLNRD1, SDC4, CXCL8, TOM1, TNF, TRIP10, CXCL3, HES1, METRNL, MAFG, MNMIP1, HLX, RASL11A, ZNF267, ARID5A,
ANKLE2, SIK3, PFKFB3, WBP4, PPIF, CSF2, SBNO2, RP11-443P15.2, SCN1B, RIPK1, MED15, MECP2, RNF185, SMAD7, BANP, NAMPT, MXD1, PPP2R2D, SMOX, NDEL1, DNAJB6, SQSTM1, PTGS2, RHBDF2, PDE4DIP,
RELB, PDGFB, CLK3, TNFAIP3, DOT1L, SOD2, XIRP1, DVL1, STK40, ASTL, DUSP10, TMEM88, THAP2, HGS, ICAM4, IL4R, PTGER2, TRMT5, IL1B, SPATA2, GJB2, UBE2B, BTG3, OSER1, DUSP2,
BCL3, SPMIP3, RBM22, MAD2L1BP, PTGES3P1, CCL4, FBXL12, CH17-472G23.4, RP11-779O18.2, MAP3K8, NFKBIZ, CHMP4B, NEURL3, YRDC, TMEM50A, UBAP1, SH3GL1P3, SLCO4A1, CCDC9, SQOR, MAFF, ARFGAP3, CD83, TCHH, STX5,
INPP1, EHD1, NFKBID, AC010980.2, SERPINB8, RYBP, CANT1, IL20, GRAMD1A, SMS, CD99P1, SELENOK, AP5Z1, F3, PTPN1, C8orf76, SPHK1, FNIP2, CCL3L3, SIRT7, SLC25A34, TJP2, RBBP8, ABCD1, RILPL2,
KLF9, ZNF222, GSDME, FMO4, UBE2Z, LACTB, CLDN14, ZNF277, CDKN2B, RALA, PPTC7, ELK1, SAP30BP, PPP1R15B, USP12, CCDC174, OLR1, TPRA1, ADRM1, PDE4A, URGCP, LITAF, ZBTB22, STX3, SBK3,
ELOVL7, MOB2, TNIP1, TRAF1, SRGN, ABI1, ACTN2, CFAP99, SAMSN1, OTUD1, ZNF513, IKBKG, ZNF410, DNAJB9, CYP2D7, ZNF274, JARID2, LSMEM1, RNF149, GAK, G0S2, ATXN7L2, LIF, PAX8, DDX60L,
MSANTD3, RUSC2, NAPA, C11orf91, SNN, C2orf76, CTDP1, SLCO3A1, ADM, NBPF8, CRYL1, PTGR1, DHX34, SRC, IL36RN, HBP1, CSRNP1, SFR1, PIM1, DRAM1, GLA, RNF19B, NFKB1, ABTB2, CFLAR,
STK17A, ANXA5, TRAF3IP2, PRDM8, PLEKHM1, RP1-47A17.1, UPP1, HIVEP2, BCL7B, ADA, WHRN, SCNN1D, MIDN, DOLK, SLC6A3, C9orf152, PAPSS2, RRAD, SERTAD1, GRINA, BCL2L1, IL19, OTUD5, KCMF1, KIRREL2
